Organism: Homo sapiens
Source: Gene Ontology annotations
Aspect: molecular function
Evidence codes: IBA biological aspect of ancestor; IDA direct assay; IEA electronic annotation

Genes annotated directly (1):
- ADSL (adenylosuccinate lyase): enables, IDA PMID:27590927; IBA; IEA

GO term: (S)-2-(5-amino-1-(5-phospho-D-ribosyl)imidazole-4-carboxamido) succinate lyase (fumarate-forming) activity
Catalysis of the reaction: (S)-2-(5-amino-1-(5-phospho-D-ribosyl)imidazole-4-carboxamido)succinate = fumarate + 5-amino-1-(5-phospho-D-ribosyl)imidazole-4-carboxamide.
Identifier: GO:0070626
Parent terms: is a amidine-lyase activity
